Organism: Schizosaccharomyces pombe
Source: PomBase single-locus phenotype annotations

Genes whose perturbation gives this phenotype (1):
- cdc2 (cyclin-dependent protein kinase Cdk1/Cdc2): cdc2-as (amino_acid_mutation, Not assayed or wild type, microscopy) PMID:36408846

Phenotype: decreased histone H3-K4 dimethylation  at centromere during meiosis
A cellular process phenotype observed in meiosis in which dimethylation of lysine at position 4 of histone H3 is decreased at the centromere.
Identifier: FYPO:0008047
Parent terms: is a abnormal protein modification during meiotic cell cycle
